# regulation of homologous chromosome segregation

Organism: Nakaseomyces glabratus CBS 138
Source: Gene Ontology annotations
Aspect: biological process
Evidence codes: IEA electronic annotation

Any process that modulates the rate, frequency, or extent of homologous chromosome segregation, the cell cycle process in which replicated homologous chromosomes are organized and then physically separated and apportioned to two sets during the first division of the meiotic cell cycle. Each replicated chromosome, composed of two sister chromatids, aligns at the cell equator, paired with its homologous partner; this pairing off, referred to as synapsis, permits genetic recombination. One homolog (both sister chromatids) of each morphologic type goes into each of the resulting chromosome sets.

Genes annotated directly (1):
- CAGL0I08899g: acts upstream of or within, IEA

Further genes annotated to more specific terms (2):
CAGL0H07535g, CAGL0H03553g

Identifier: GO:0060629
Parent terms: is a regulation of chromosome segregation; is a regulation of reproductive process
Regulates: regulates homologous chromosome segregation
Child terms with annotated genes: regulation of linear element assembly (2)
